GO term: D-amino-acid oxidase activity
Species: Candida albicans SC5314
Database: Gene Ontology annotations
Description: Catalysis of the reaction: a D-alpha-amino acid + H2O + O2 = a 2-oxocarboxylate + H2O2 + NH4+.
Identifier: GO:0003884
Parent terms: is a primary methylamine oxidase activity
Aspect: molecular function
Evidence codes: IBA biological aspect of ancestor; IEA electronic annotation

Genes annotated directly (3):
- DAO2 (Dao2p): enables, IEA; IBA
- DAO1 (Dao1p): enables, IEA; IBA
- IFG3 (Ifg3p): enables, IEA; IBA
